GO term: positive regulation of mitochondrial electron transport, NADH to ubiquinone
Species: Drosophila melanogaster
Database: Gene Ontology annotations
Description: Any process that activates or increases the frequency, rate or extent of mitochondrial electron transport, NADH to ubiquinone.
Identifier: GO:1902958
Synonyms: positive regulation of oxidative phosphorylation, NADH to ubiquinone; up regulation of mitochondrial electron transport, NADH to ubiquinone; up regulation of oxidative phosphorylation, NADH to ubiquinone; up-regulation of mitochondrial electron transport, NADH to ubiquinone; up-regulation of oxidative phosphorylation, NADH to ubiquinone; upregulation of mitochondrial electron transport, NADH to ubiquinone
Parent terms: is a positive regulation of cellular respiration; is a regulation of mitochondrial electron transport, NADH to ubiquinone
Regulates: positively regulates mitochondrial electron transport, NADH to ubiquinone
Aspect: biological process
Evidence codes: IMP mutant phenotype; ISS sequence or structural similarity

Genes annotated directly (2):
- IscU (Iron-sulfur cluster assembly enzyme): involved in, IMP PMID:25204651
- DJ-1alpha (DJ-1alpha): involved in, ISS
